Organism: Homo sapiens
Source: Harmonizome dataset Pathway Commons Protein-Protein Interactions
Set type: interacting protein
Association: protein-protein associations from low-throughput or high-throughput protein-protein interaction data
Measurement: association by data aggregation

Genes (1):
UGT1A1

Gene set: B3GALT1
UDP-Gal:betaGlcNAc beta 1,3-galactosyltransferase, polypeptide 1. This gene is a member of the beta-1,3-galactosyltransferase (beta3GalT) gene family. This family encodes type II membrane-bound glycoproteins with diverse enzymatic functions using different donor substrates (UDP-galactose and UDP-N-acetylglucosamine) and different acceptor sugars (N-acetylglucosamine, galactose, N-acetylgalactosamine). The beta3GalT genes are distantly related to the Drosophila Brainiac gene and have the protein coding sequence contained in a single exon. The beta3GalT proteins also contain conserved sequences not found in the beta4GalT or alpha3GalT proteins. The carbohydrate chains synthesized by these enzymes are designated as type 1, whereas beta4GalT enzymes synthesize type 2 carbohydrate chains. The ratio of type 1:type 2 chains changes during embryogenesis. By sequence similarity, the beta3GalT genes fall into at least two groups: beta3GalT4 and 4 other beta3GalT genes (beta3GalT1-3, beta3GalT5). This gene is expressed exclusively in the brain. The encoded protein shows strict donor substrate specificity for UDP-galactose. [provided by RefSeq, Jul 2008] (NCBI Entrez Gene Database, 8708)
Link: http://www.ncbi.nlm.nih.gov/gene/8708
